mislocalized post-anaphase array
Schizosaccharomyces pombe, PomBase single-locus phenotype annotations

A cell phenotype observed in the vegetative growth phase of the life cycle in which the post-anaphase array of microtubules is present in an abnormal location.

Identifier: FYPO:0003303
Synonyms: mislocalised post-anaphase array; mislocalized PAA; mislocalized post-anaphase array during vegetative growth; mislocalized post-anaphase microtubule array
Parent terms: is a abnormal post-anaphase array

Genes whose perturbation gives this phenotype (2):
- bgs1 (primary septum and spore wall linear 1,3-beta-glucan synthase catalytic subunit Bgs1): cps1-191 (unknown, Not assayed or wild type, microscopy) PMID:12791993
- mal3 (microtubule-binding protein Mal3): mal3delta (deletion, microscopy) PMID:9348288
